frontal process
Mus musculus, Alliance of Genome Resources curated wild-type expression

Identifier: EMAPA:16802
Parent terms: is a nasal process
Child terms with annotated genes: frontal process ectoderm (8); frontal process mesenchyme (8)
Aspect: anatomical structure

Genes expressed here (2):
- Id1 (inhibitor of DNA binding 1, HLH protein): (TS20, RNA in situ) PMID:8405673
- Psmc2 (proteasome (prosome, macropain) 26S subunit, ATPase 2): (TS18, RNA in situ) PMID:9107682

Further genes annotated to more specific terms (14):
- Cxcr4 (C-X-C motif chemokine receptor 4)
- Mkx (mohawk homeobox)
- Cyp26a1 (cytochrome P450, family 26, subfamily a, polypeptide 1)
- Wnt4 (WNT family member 4)
- Dlx5 (distal-less homeobox 5)
- Bmp4 (bone morphogenetic protein 4)
- Fgf8 (fibroblast growth factor 8)
- Fgf9 (fibroblast growth factor 9)
- Msx1 (msh homeobox 1)
- Mid2 (midline 2)
- Fgfr1 (fibroblast growth factor receptor 1)
- Rarg (retinoic acid receptor, gamma)
- Tfap2a (transcription factor AP-2, alpha)
- Crabp1 (cellular retinoic acid binding protein I)
